# exon-exon junction complex disassembly (GO:1903259)

Organism: Homo sapiens
Source: miEAA, GO Annotations indirect mature

microRNAs (1):
- hsa-miR-21-5p
